Organism: Homo sapiens
Source: DoRothEA, low-confidence levels D and E
Confidence scale: A (highest, curated) to E (lowest, predicted from motifs or co-expression)

Confidence E, positive mode of regulation (84):
CACNA1D, GNB2, KBTBD7, PNMA6A, ZNF229, LANCL2, ARNT2, RPGRIP1L, SAXO6, USP51, WDFY4, MAP6, TSLIG3B, CFAP221, CDC25A, SLCO4A1, PNPLA4, RMI1, COPG2, DDIT4, PNMA8A, RAD17, PODXL2, PTK7, TCEAL8,
ARMCX6, ZIK1, ASAH2, SC5D, SULT4A1, NAP1L3, R3HDM1, PRMT6, ZSCAN5A, PGBD5, ZBED3, KIAA1549, GSPT2, SCRN3, TSEN15, MISO1, TMEM229B, DMGDH, RNF2, NUBPL, GPRASP3, RHNO1, OBI1, POU2F2, NEXMIF,
KDM4D, GTF2H3, MED7, NME5, RAB39B, PPM1H, RFX5, GM2A, B3GALNT1, MBLAC2, PRKCB, SNX5, OGDHL, HTATSF1, BHLHE41, CCDC87, NEFH, MTNAP1, GTF2E1, AADAT, DNAJC28, KBTBD6, AQP11, DRC9, CHST10,
METTL8, ERCC4, ERC2, SYT13, ADAM12, MAGEE1, SLC35G1, GPRASP2, CEBPZOS

Transcription factor: ZNF280B (zinc finger protein 280B)
